Gene list: PROPRANOLOL
Species: Homo sapiens
Database: Enrichr library DGIdb Drug Targets 2024
Set type: protein targets of a drug or compound
Resource: https://dgidb.org/

Genes (15):
- ABCB1 (ATP binding cassette subfamily B member 1)
- ADRB1 (adrenoceptor beta 1)
- ADRB2 (adrenoceptor beta 2)
- BDNF (brain derived neurotrophic factor)
- BGLAP (bone gamma-carboxyglutamate protein)
- CCN2 (cellular communication network factor 2)
- CYP1A2 (cytochrome P450 family 1 subfamily A member 2)
- CYP2C19 (cytochrome P450 family 2 subfamily C member 19)
- CYP2C9 (cytochrome P450 family 2 subfamily C member 9)
- CYP2D6 (cytochrome P450 family 2 subfamily D member 6 (gene/pseudogene))
- CYP3A4 (cytochrome P450 family 3 subfamily A member 4)
- EHMT2 (euchromatic histone lysine methyltransferase 2)
- G6PD (glucose-6-phosphate dehydrogenase)
- GFAP (glial fibrillary acidic protein)
- HSPB2 (heat shock protein family B (small) member 2)
